Organism: Mus musculus
Source: TransmiR v3, ChIP-seq

Level 1: binding at a predicted promoter (47):
mmu-mir-1271, mmu-mir-6951, mmu-mir-12193, mmu-mir-7089, mmu-mir-1945, mmu-mir-6374, mmu-mir-1946b, mmu-mir-18a, mmu-mir-92a-1, mmu-mir-128-1, mmu-mir-5098, mmu-mir-17, mmu-mir-8120, mmu-mir-9-2, mmu-mir-8091, mmu-mir-12192, mmu-mir-7024, mmu-mir-688, mmu-mir-7073, mmu-mir-7022, mmu-mir-8105, mmu-mir-718, mmu-mir-3058, mmu-mir-107, mmu-mir-19a,
mmu-mir-1956, mmu-mir-5627, mmu-mir-1901, mmu-mir-12206, mmu-mir-219a-1, mmu-mir-187, mmu-mir-7227, mmu-mir-7075, mmu-mir-762, mmu-mir-5620, mmu-mir-19b-1, mmu-mir-342, mmu-mir-3569, mmu-mir-5119, mmu-mir-3535, mmu-mir-12197, mmu-mir-16-1, mmu-mir-6899, mmu-mir-1898, mmu-mir-7042, mmu-mir-20a, mmu-mir-15a

Level 2: binding at a promoter supported by high-throughput data (161):
mmu-mir-1938, mmu-mir-693, mmu-mir-706, mmu-mir-7006, mmu-mir-6919, mmu-mir-5113, mmu-mir-6939, mmu-mir-7054, mmu-mir-3474, mmu-mir-7117, mmu-mir-6914, mmu-mir-7069, mmu-mir-7021, mmu-mir-7675, mmu-mir-30d, mmu-let-7i, mmu-mir-1960, mmu-mir-33, mmu-mir-5106, mmu-mir-151, mmu-mir-7065, mmu-mir-677, mmu-mir-3094, mmu-mir-182, mmu-mir-7655,
mmu-mir-1931, mmu-mir-7654, mmu-mir-7238, mmu-mir-5621, mmu-mir-32, mmu-mir-6979, mmu-mir-28a, mmu-mir-101b, mmu-mir-1955, mmu-mir-702, mmu-mir-6943, mmu-mir-30c-1, mmu-mir-6907, mmu-mir-7029, mmu-mir-6915, mmu-mir-1927, mmu-mir-183, mmu-mir-7060, mmu-let-7a-1, mmu-mir-7237, mmu-mir-7071, mmu-mir-1843b, mmu-mir-1902, mmu-mir-3084-1, mmu-mir-186,
mmu-mir-7663, mmu-mir-6994, mmu-mir-7036a, mmu-mir-1893, mmu-mir-6516, mmu-mir-7651, mmu-mir-7a-1, mmu-mir-6407, mmu-mir-3618, mmu-mir-686, mmu-mir-505, mmu-mir-7674, mmu-mir-6998, mmu-mir-6940, mmu-mir-7061, mmu-mir-3097, mmu-mir-6933, mmu-mir-6399, mmu-mir-6997, mmu-let-7d, mmu-mir-6898, mmu-mir-5131, mmu-mir-744, mmu-mir-7669, mmu-mir-7657,
mmu-mir-5623, mmu-mir-1933, mmu-mir-96, mmu-mir-3473g, mmu-mir-6942, mmu-mir-8097, mmu-mir-7578, mmu-mir-6990, mmu-mir-7038, mmu-mir-7672, mmu-mir-3473f, mmu-mir-7013, mmu-mir-7078, mmu-mir-30e, mmu-mir-331, mmu-mir-1249, mmu-mir-6900, mmu-mir-6932, mmu-let-7g, mmu-mir-181c, mmu-mir-7087, mmu-mir-6947, mmu-mir-1306, mmu-mir-8094, mmu-mir-7659,
mmu-mir-26b, mmu-mir-8112, mmu-mir-5133, mmu-mir-719, mmu-mir-7219, mmu-mir-5132, mmu-mir-3061, mmu-mir-1982, mmu-mir-345, mmu-mir-7027, mmu-mir-3068, mmu-mir-7030, mmu-mir-7231, mmu-mir-5618, mmu-mir-7670, mmu-mir-340, mmu-mir-6984, mmu-mir-6986, mmu-mir-8092, mmu-mir-3572, mmu-mir-7026, mmu-mir-3077, mmu-mir-30a, mmu-mir-7682, mmu-mir-101a,
mmu-mir-7067, mmu-mir-6976, mmu-mir-6975, mmu-mir-207, mmu-mir-5616, mmu-mir-7077, mmu-mir-140, mmu-mir-1b, mmu-mir-7039, mmu-mir-181d, mmu-mir-3084-2, mmu-mir-423, mmu-mir-30c-2, mmu-let-7f-1, mmu-mir-6948, mmu-mir-1930, mmu-mir-5128, mmu-mir-6991, mmu-mir-103-2, mmu-mir-103-1, mmu-mir-7033, mmu-mir-6920, mmu-mir-7017, mmu-mir-3108, mmu-mir-7650,
mmu-mir-6985, mmu-mir-1192, mmu-mir-7079, mmu-mir-7019, mmu-mir-7666, mmu-mir-1291, mmu-mir-8106, mmu-mir-7004, mmu-mir-3473e, mmu-mir-5101, mmu-mir-219c

Transcription factor: N6amt1 (HemK methyltransferase 2, ETF1 glutamine and histone H4 lysine)
